Organism: Homo sapiens
Source: singleCellBase
Tissue: Liver

Markers, PMID 30348985 (7):
- ACTA2 (actin alpha 2, smooth muscle)
- COL1A1 (collagen type I alpha 1 chain)
- COL1A2 (collagen type I alpha 2 chain)
- COL3A1 (collagen type III alpha 1 chain)
- RBP1 (retinol binding protein 1)
- SPARC (secreted protein acidic and cysteine rich)
- TAGLN (transgelin)

Markers, PMID 32181701 (14):
- ADAMTS2 (ADAM metallopeptidase with thrombospondin type 1 motif 2)
- ADAMTSL2 (ADAMTS like 2)
- ARHGAP6 (Rho GTPase activating protein 6)
- CCBE1 (collagen and calcium binding EGF domains 1)
- COL3A1 (collagen type III alpha 1 chain)
- COL6A1 (collagen type VI alpha 1 chain)
- COL6A2 (collagen type VI alpha 2 chain)
- COL6A3 (collagen type VI alpha 3 chain)
- DCN (decorin)
- EPS8 (EGFR pathway substrate 8, signaling adaptor)
- HEYL (hes related family bHLH transcription factor with YRPW motif like)
- IGFBP3 (insulin like growth factor binding protein 3)
- LAMB1 (laminin subunit beta 1)
- PTH1R (parathyroid hormone 1 receptor)

Markers, PMID 33357445 (2):
- ACTA2 (actin alpha 2, smooth muscle)
- PDGFRB (platelet derived growth factor receptor beta)

Cell type: Hepatic stellate cells, Liver
Papers: Single cell RNA sequencing of Human liver reveals distinct intrahepatic macrophage populations | A Multi-Omics Approach to Liver Diseases:Integration of Single Nuclei Transcriptomics with Proteomics and HiCap Bulk Data in Human Liver | Single-cell landscape of the ecosystem in early-relapse hepatocellular carcinoma
